# positive regulation of activin receptor signaling pathway

Organism: Canis lupus familiaris
Source: Gene Ontology annotations
Aspect: biological process
Evidence codes: IEA electronic annotation

Any process that activates or increases the frequency, rate or extent of the activity of any activin receptor signaling pathway.

Genes annotated directly (1):
- ACVR1B (activin A receptor type 1B): involved in, IEA

Identifier: GO:0032927
Synonyms: positive regulation of activin receptor signalling pathway; up regulation of activin receptor signaling pathway; up-regulation of activin receptor signaling pathway; upregulation of activin receptor signaling pathway
Parent terms: is a regulation of activin receptor signaling pathway; is a positive regulation of transmembrane receptor protein serine/threonine kinase signaling pathway
Regulates: positively regulates activin receptor signaling pathway
